carbohydrate transmembrane transport
Caenorhabditis elegans, Gene Ontology annotations

The process in which a carbohydrate is transported across a membrane.

Identifier: GO:0034219
Synonyms: carbohydrate membrane transport; transmembrane carbohydrate transport
Parent terms: is a carbohydrate transport; is a transmembrane transport
Child terms with annotated genes: monosaccharide transmembrane transport (22); glycerol transmembrane transport (5)
Aspect: biological process
Evidence codes: IEA electronic annotation

Genes annotated directly: involved in, IEA (13):
F49C12.6, K07F5.12, R144.6, swt-1, swt-2, swt-3, swt-4, swt-5, swt-6, swt-7, T19A6.4, W02D3.4, W06A7.4

Further genes annotated to more specific terms (27):
aqp-1 aqp-2 aqp-3 aqp-7 aqp-8 C03B1.13 C03B1.7 C35A11.4 F11D5.5 F11D5.7 F13B12.2 F48E3.2 F53H8.3 fdgt-1 fdgt-2 K08F9.1 K08H10.6 K09C4.1 K09C4.4 K09C4.5 R09B5.11 slcf-2 Y37A1A.3 Y39B6A.41 Y39E4B.5
Y61A9LA.1 ZK829.9
